# apelin receptor binding

Organism: Gallus gallus
Source: Gene Ontology annotations
Aspect: molecular function
Evidence codes: IEA electronic annotation

Binding to an apelin receptor.

Genes annotated directly (2):
- APLN (apelin): enables, IEA
- APELA (apelin receptor early endogenous ligand): enables, IEA

Identifier: GO:0031704
Synonyms: APJ receptor binding
Parent terms: is a neuropeptide receptor binding
